Organism: Homo sapiens
Source: miEAA, miRTarBase mature

microRNAs (1):
hsa-miR-335-5p

microRNA set: KCNE5
